Gene list: men1
Organism: Homo sapiens
Source: Harmonizome dataset GeneRIF Biological Term Annotations
Set type: biological term
Association: gene-biological term associations from literature-supported statements describing functions of genes
Measurement: association by literature curation
multiple endocrine neoplasia I. This gene encodes menin, a putative tumor suppressor associated with a syndrome known as multiple endocrine neoplasia type 1. In vitro studies have shown menin is localized to the nucleus, possesses two functional nuclear localization signals, and inhibits transcriptional activation by JunD, however, the function of this protein is not known. Two messages have been detected on northern blots but the larger message has not been characterized. Alternative splicing results in multiple transcript variants. [provided by RefSeq, Oct 2008] (NCBI Entrez Gene Database, 4221)

Genes (23):
- NEUROD1 (neuronal differentiation 1)
- MEN1 (menin 1)
- AIP (AHR interacting HSP90 co-chaperone)
- CDKN1B (cyclin dependent kinase inhibitor 1B)
- CDKN2B (cyclin dependent kinase inhibitor 2B)
- CDK4 (cyclin dependent kinase 4)
- PDX1 (pancreatic and duodenal homeobox 1)
- FOXN3 (forkhead box N3)
- RET (ret proto-oncogene)
- BRCA2 (BRCA2 DNA repair associated)
- BRCA1 (BRCA1 DNA repair associated)
- CDKN2C (cyclin dependent kinase inhibitor 2C)
- MIR26A1 (microRNA 26a-1)
- MIR24-1 (microRNA 24-1)
- JUND (JunD proto-oncogene, AP-1 transcription factor subunit)
- JUN (Jun proto-oncogene, AP-1 transcription factor subunit)
- VDR (vitamin D receptor)
- PIN1 (peptidylprolyl cis/trans isomerase, NIMA-interacting 1)
- TGFB1 (transforming growth factor beta 1)
- ATRX (ATRX chromatin remodeler)
- NEUROG3 (neurogenin 3)
- DAXX (death domain associated protein)
- CDC73 (cell division cycle 73)
